GO term: cystathionine beta-synthase activity
Species: Dictyostelium discoideum
Database: Gene Ontology annotations
Description: Catalysis of the reaction: L-serine + L-homocysteine = cystathionine + H2O.
Identifier: GO:0004122
Parent terms: is a hydro-lyase activity
Aspect: molecular function
Evidence codes: IBA biological aspect of ancestor; IEA electronic annotation; ISS sequence or structural similarity

Genes annotated directly (1):
- cysB (cystathionine beta-synthase): enables, IEA; ISS; IBA
